# Duplication of thumb phalanx

Organism: Homo sapiens
Source: Human Phenotype Ontology gene annotations

Complete or partial duplication of the phalanges of the thumb. Depending on the severity, the appearance on x-ray can vary from a notched phalanx (the duplicated bone is almost completely fused with the phalanx), a partially fused appearance of the two bones (bifid), two separate bones appearing side to side, or completely duplicated phalanges (proximal and distal phalanx of the thumb and/or 1st metacarpal). In contrast to the phalanges of the digits 2-5 (proximal, middle and distal), the proximal phalanx of the thumb is embryologically equivalent to the middle phalanges of the other digits, whereas the first metacarpal is embryologically of phalangeal origin and as such equivalent to the proximal phalanges of the other digits.

Genes with this phenotype in their diseases (13):
- FGF10 (fibroblast growth factor 10): Lacrimoauriculodentodigital syndrome (ORPHA:2363, occasional)
- SMO (smoothened, frizzled class receptor): Curry-Jones syndrome (OMIM:601707, 3/10)
- GeneID:105804841: polydactyly of a triphalangeal thumb (OMIM:174500, very frequent)
- FGFR3 (fibroblast growth factor receptor 3): lacrimoauriculodentodigital syndrome 2 (OMIM:620192, 2/2); Lacrimoauriculodentodigital syndrome (ORPHA:2363, occasional)
- UBE2T (ubiquitin conjugating enzyme E2 T): Fanconi anemia complementation group T (OMIM:616435, 1/2)
- GLI3 (GLI family zinc finger 3): polysyndactyly 4 (OMIM:174700)
- ACTB (actin beta): Baraitser-Winter cerebrofrontofacial syndrome (ORPHA:2995, occasional)
- FGFR2 (fibroblast growth factor receptor 2): Lacrimoauriculodentodigital syndrome (ORPHA:2363, occasional)
- GJA8 (gap junction protein alpha 8): chromosome 1q21.1 deletion syndrome (OMIM:612474, 1/21)
- ACTG1 (actin gamma 1): Baraitser-Winter cerebrofrontofacial syndrome (ORPHA:2995, occasional)
- GJA5 (gap junction protein alpha 5): chromosome 1q21.1 deletion syndrome (OMIM:612474, 1/21)
- CHSY1 (chondroitin sulfate synthase 1): Temtamy preaxial brachydactyly syndrome (ORPHA:363417, very frequent)
- KIF7 (kinesin family member 7): acrocallosal syndrome (OMIM:200990, very frequent)

Genes in whose patients this phenotype was looked for and not seen (1):
- FANCC : Fanconi anemia complementation group C (OMIM:227645, 0/2)

Further genes annotated to more specific terms (49):
RPL31, GATA1, RAB23, RPL35, RPL5, GLI1, RPL26, SHMT2, RPL9, RPS28, RPL15, GDF5, RPL27, RPL18, RPS15A, ADA2, ESCO2, TBX5, NUP107, RPL35A, CANT1, RPS26, FANCC, DACT1, BMPR1B,
FANCE, RPS29, PPP2R3C, RPS7, FANCA, FLVCR1, SF3B2, RPL11, RPS17, NAA10, RPS24, RPS10, DVL1, RPS20, INTU, TSR2, RPS27, RPS19, HEATR3, SALL1, RPL8, PAH, BCOR, FANCD2

Identifier: HP:0009942
Synonyms: Complete/partial duplication of phalanges of the thumb; Duplicated thumbs; Duplication of phalanx of thumb
Parent terms: is a Abnormality of thumb phalanx; is a Duplication of phalanx of hand
Child terms with annotated genes: Duplication of the distal phalanx of the thumb (9); Duplication of the proximal phalanx of the thumb (2); Complete duplication of thumb phalanx (13); Partial duplication of thumb phalanx (43)
